Organism: Homo sapiens
Source: ChEA3 tissue library, innate immunity
Content: genes co-expressed with the factor in samples of this tissue

Co-expressed genes (300):
MNMIP1, MAFK, SIRT7, RP11-456P18.2, VPS37B, DHX34, CLASRP, KLHL21, CCDC17, CHKA, AC010150.1, TRMT5, CRTC2, FOSL1, MED15, PHLDA2, BAG3, PLEKHM1, USP36, MAP2K3, FUNDC2P2, PDE2A, ADRM1, CXCL2, GGT1,
ARC, REXO1, SUPT6H, SF3A2, AP5Z1, CDK11A, FAM229A, FBRS, NFKBIB, CTDP1, UBAP1, DDIT3, STX3, IER3, TSNARE1, DVL1, ST3GAL6, MROH1, MARK2, PPIF, LIF, PRR14, PAX8, MAP1LC3B, UBALD1,
E2F6, GSK3A, PRKAG2, GPR3, PLK3, FXYD5, PPP2R2D, SCAF4, MAFG, PTPN23, BICRA, SH3GL1P3, CTSA, IL20, ATP6V0C, AURKC, SDF2, GJC2, TJAP1, STARD6, GPR108, GAK, PPP1R35, MAP2K7, IL24,
CLDN14, PLEKHM2, ETS2, POM121B, STX4, BBC3, RTN4RL2, CRLF1, SPNS1, SH3GL1, SQSTM1, TGIF1, SACK1G, STARD3, HGS, LSMEM1, TMEM81, RFX1, SLC6A3, ATP2A1, CIDECP1, RANBP3, IGHMBP2, MIDN, RGCC,
DOT1L, ZNF668, ATG4D, SERTAD2, SLC19A2, SDF4, RABGEF1, CLK3, YKT6, ACTRT3, SIK3, CD99P1, MAFF, WBP2, MAP7D1, AOC2, FREY1, PNP, NFKBID, RP11-262H14.5, HSF1, TEPSIN, PHF1, AGAP6, RIOX1,
ZNF653, ZBTB7A, RP11-779O18.2, RNF185, SUPT5H, PPRC1, ZFYVE28, GARIN5A, MEPCE, RRAD, CBARP, CEBPB, THAP4, PEDS1, RBM42, RP11-211G3.2, RARA, UBALD2, GAPDHP70, PLAUR, ATF3, HAUS8, SPMIP3, RNF126, ATP6V1G1,
FCHSD1, MTCO1P15, NAA60, TMEM86B, PGA3, ARL8A, ZNF628, GDF15, DNTTIP2, GNPTG, CHERP, PPP1R37, CLCN7, NEU1, SCML1, PPP1R12C, GATAD2A, TYROBP, ZNF335, ABCD1, OTUD5, B3GNT8, PDE4A, SRRT, SGSH,
JMJD6, C1QTNF12, AGAP3, HPX, OLIG2, MAPK13, FIZ1, MAN2B2, CACTIN, DEDD2, TMEM255B, KCND1, BSG, SHB, ICAM4, P2RX4, RAPSN, NBPF25P, ZNF787, PTGR1, EMD, TXNDC12, OVGP1, AEN, CPA6,
SLC35E4, ATP6V0D1, ABCF1, SCAF1, LY6G5B, ANKRD37, RUSC2, PEX14, ATP6V1E1, SLCO4A1, NRIP3, ACSL5, TPRA1, MOSPD3, CRACDL, SMNDC1, SLC25A33, CCNK, UBE2M, MTND2P29, ZNF316, STK40, ALDH3A1, RP11-524L6.2, KCNK15,
ELMO3, SIGLEC11, FGF18, GGA1, REXO1L3P, JUNB, TMUB1, KXD1, GEM, MYBPC3, CXCL3, AIF1, ARHGDIA, TMEM222, CSF2, ATG2A, CRY2, PPP4R1L, RPL23AP93, AC011515.2, AKIRIN2, AC004980.7, TMEM235, SESN2, SCAMP4,
IER5, PCGF1, ZSWIM8, FBRSL1, SLAMF9, FLCN, TCAP, OSGIN1, RP11-434D12.1, SETD1A, KMT2B, AGAP13P, TOM1, DNAJC25, GTF2H1, ZNRF2P1, WHRN, VEGFD, PIM3, C19orf47, CDH16, TMEM259, GLA, MECP2, KBTBD8,
CA5BP1, NFIC, MYO9B, RP11-486O13.3, CYTH3, PIP4P1, EFHD2, SAP25, IGKV3D-7, IKBKG, TESK1, JSRP1, SNX9, DCAF4L1, RP11-295K3.1, TPCN2, APBA3, TEX10, RP11-697N18.3, RP4-756H11.4, SPACDR, CYB5R1, GADD45B, UFD1, FOXD2

Transcription factor: NR1D1 (nuclear receptor subfamily 1 group D member 1)
